# long-chain fatty acid import into cell

Organism: Drosophila melanogaster
Source: Gene Ontology annotations
Aspect: biological process
Evidence codes: IBA biological aspect of ancestor

The directed movement of a long-chain fatty acid from outside of a cell into a cell. This may occur via transport across the plasma membrane or via endocytosis. A long-chain fatty acid has an aliphatic tail containing 13 to 22 carbons.

Genes annotated directly (3):
- Fatp1 (Fatty acid transport protein 1): involved in, IBA
- Fatp2 (Fatty acid transport protein 2): involved in, IBA
- Fatp3 (Fatty acid transport protein 3): involved in, IBA

Identifier: GO:0044539
Synonyms: long-chain fatty acid uptake
Parent terms: is a long-chain fatty acid transport; is a import into cell; is a lipid import into cell
